Organism: Mus musculus
Source: miEAA, miRTarBase mature

microRNAs (2):
- mmu-miR-223-3p
- mmu-miR-34b-5p

microRNA set: Jph3
